# Tetrapoda

Organism: Homo sapiens
Source: miEAA, MirGeneDB node family precursor

microRNAs (1):
- hsa-mir-383
